Organism: Homo sapiens
Source: Harmonizome dataset HPO Gene-Disease Associations
Set type: phenotype
Association: gene-phenotype associations by mapping disease genes to disease phenotypes
Measurement: association by data aggregation

Genes (97):
ACTG2, AHI1, ARL13B, ARL6, ARVCF, ARX, ASCL1, ATRX, B3GALT6, B9D1, BBS1, BBS10, BBS12, BBS2, BBS4, BBS5, BBS7, BBS9, BDNF, BRCA2, BRIP1, CC2D2A, CEP290, CEP41, COMT,
CPLANE1, CREBBP, CSPP1, DDX59, DHCR7, ECE1, EDN3, EDNRB, ERCC4, FANCA, FANCB, FANCC, FANCD2, FANCE, FANCF, FANCG, FANCI, FANCL, FANCM, FOXF1, GATA1, GDNF, GJB2, GJB6, GLI3,
GP1BB, HIRA, IFT27, INPP5E, KIF7, KIFBP, KIT, L1CAM, LZTFL1, MBTPS2, MITF, MKKS, MKS1, NAA10, NPHP1, NRTN, OFD1, PALB2, PAX3, PDE6D, PHOX2B, PIGV, RAD51C, RET, RMRP,
RPGRIP1L, SALL4, SF3B4, SLC6A8, SLX4, SNAI2, SOX10, TBX1, TCTN1, TCTN2, TCTN3, TMEM138, TMEM216, TMEM231, TMEM237, TMEM67, TRIM32, TTC8, UFD1, WDPCP, ZEB2, ZNF423

Set: abnormality of the enteric ganglia
An abnormality of the enteric nervous system, which comprises two types of ganglia, the myenteric (Auerbach's) and submucosal (Meissner's) plexuses. The enteric nervous system functions to control gut movement, fluid exchange between the gut and its lumen, and local blood flow. (Human Phenotype Ontology, HP_0004362)
Link: http://compbio.charite.de/hpoweb/showterm?id=HP:0004362
